ZNF726 (zinc finger protein 726)
Homo sapiens, ChEA3 tissue library, other lower GI

Content: genes co-expressed with the factor in samples of this tissue

Co-expressed genes (300):
POLK, DNAL1, ZNF100, ZNF208, CEP83, POC5, CWC22, CNTLN, SPEF2, SENP7, ST8SIA5, CEP290, ZNF431, ARID4B, ATAD5, LRRC49, U2SURP, ZNF793, ATG14, ZFP14, FGF12, ZNF280C, VWDE, FRA10AC1, FZD3,
CDKL4, MED17, RP11-722G7.1, KRR1, BLM, ZCWPW2, FBXO22, TLCD5, ATXN3, FAM227B, ZNF506, SREK1, EP400P1, HELLS, RGS22, CEP135, TRIM13, GPR137C, GPATCH2, RBMX, SGO2, PCDHB13, NME9, DRC8, ICA1L,
NAA15, DNAI4, ZNF738, IFT81, GPALPP1, DBT, KIF3A, ZNF714, ZBTB8A, FGF9, ZNF426, LYRM7, GLMN, THOC2, PHF6, ATP6AP1L, RPGRIP1L, ZNF430, ZNF626, GSTCD, RBM25, RSF1, AFG2A, MRPL42, BMPR1B,
CYP27C1, HMGB1, GTPBP10, ZNF429, CCDC18, RPP14, QTMAN, SLC24A1, BCAP29, ZNF257, ZNF546, ZNF677, EFCAB6, HEMK2, ZNF595, MTA3, PRP4K, ZNF737, SMIM14, TMEM67, ZNF43, GKAP1, RDM1, RNF115, ARGLU1,
PHIP, TMEM17, DZANK1, XPA, UEVLD, PNISR, MYO3B, ZNF713, CTDSPL2, GRK4, ODF2L, NUF2, SASS6, CTB-85P21.1, NDUFAF6, CEP78, TCEA1P4, CCP110, DDX46, PPIL3, CDKL3, DUS4L, AGO3, ZNF268, DENND2C,
PPIG, ZNF708, CENPK, ZWILCH, TUBGCP5, CEP57L1, ATRX, FRRS1, SLC16A12, RP11-313J2.1, PTGR2, DNAAF10, SMC5, FAM227A, CRPPA, LUC7L3, GOLGA8K, MIS18BP1, NPHP3, RCN2, RBBP6, LRRC58, ANKRD26, PURA, LLPH,
ZNF680, SP3P, DBF4, PCDHA11, ZNF493, DCDC2, ZNF284, RPGR, NXNL2, ZNF709, GLIPR1L2, FRG1DP, SRSF11, FAM9B, CDC5L, ANKRD45, ZNF37BP, FCF1, RPAP3, NDC80, DMRTA1, MPHOSPH9, ZKSCAN1, TAF1D, ZNF253,
UTP15, FAM161A, PGBD4, ZNF487, DTD2, SIAH3, RBM43, CLHC1, LRTM1, DTWD2, IFT74, CCNE2, DYNLT2, PREPL, PCDHA10, FAM111B, ZNF252P, ANKRA2, ZNF665, GJC1, ABHD18, CCDC7, STOX1, HHAT, RP11-522B15.6,
FBXO5, DHX36, HOOK3, FUT9, CENPQ, MRE11, ZNF674, CEP43, IFT88, ZNF876P, QTRT2, RAD51, EEF1AKMT2, CEP97, ZNF568, DPY19L2, TIPIN, ARL4AP2, EIF4E, EPHX4, KRT19P2, CEP126, RBBP4, DTHD1, KCNJ5-AS1,
MPPED2, ZNF397, CPAP, RP11-686D22.7, LPAR3, PMS1, ZNF559, CEP162, RFX3, TCERG1, THAP5, ABRAXAS1, ZNF169, SLF1, AC139103.1, ZNF724, ARL17B, YPEL1, ZBED8, HYLS1, TXNDC16, G2E3, ZNF37A, ZNF93, CCDC66,
ZNF799, GNL2P1, DDX59, AF186192.5, RBMXL1, KCNJ6, CENPU, MDM2, ICE2, HSD17B7, EFCAB7, AFF2, SPATA31G1, USP8, IFT80, CCDC122, ZNF667, ZFYVE16, MAP9, TTLL7, CA5B, TTC23L, PCLAF, HAUS3, HNRNPDL,
VRK1, PDS5B, DYNC2LI1, AC016712.1, OTUD6B, GRM1, CEP295, SCAF11, AC007000.10, CKAP2L, NUCKS1, SCML2P2, FAM151B, TRMT9B, MICU3, ZCCHC8, EXOC1, CFAP206, GPM6B, HSF2, CCDC138, LMX1B, ZNF347, IGF1, SLTM
